Organism: Homo sapiens
Source: Human Phenotype Ontology gene annotations

Genes with this phenotype in their diseases (1):
- DKC1 (dyskerin pseudouridine synthase 1): Cataracts, Hearing Impairment, Nephrotic Syndrome, and Enterocolitis 1 (OMIM:301108, 2/15)

Phenotype: Decreased pineal volume
An abnormal reduction in the quantity of three-dimensional space taken up by the pineal gland.
Identifier: HP:0012685
Parent terms: is a Abnormal pineal volume
